# retinitis pigmentosa 3

Organism: Xenopus tropicalis
Source: Alliance of Genome Resources disease annotations
Evidence codes: IEA electronic annotation

A retinitis pigmentosa that has material basis in mutation in the RPGR gene on chromosome Xp11.

Associated genes (3):
- rpgr (retinitis pigmentosa GTPase regulator): implicated via orthology, IEA based on RPGR (Hsa), Rpgr (Mmu), rpgra (Dre)
- iqcb1 (IQ motif containing B1): implicated via orthology, IEA based on IQCB1 (Hsa)
- rpgrip1l (RPGRIP1-like): implicated via orthology, IEA based on RPGRIP1L (Hsa)

Identifier: DOID:0110414
Synonyms: choroidoretinal degeneration with retinal reflex in heterozygous women; Progressive retinal atrophy, X-linked, type 1; Progressive retinal atrophy, X-linked, type 2; retinitis pigmentosa 15; RP15; RP3
Parent terms: is a X-linked monogenic disease; is a retinitis pigmentosa
